Organism: Xenopus laevis
Source: Xenbase phenotype annotations

Genes whose perturbation gives this phenotype (2):
- cacna1h.S (calcium channel, voltage-dependent, T type, alpha 1H subunit S homeolog): morpholino injection PMID:26489462
- cacna1h.L (calcium channel, voltage-dependent, T type, alpha 1H subunit L homeolog): morpholino injection PMID:26489462

Phenotype: abnormal development of brain
An abnormal development of the brain.
Identifier: XPO:0131890
